# synaptic vesicle membrane

Organism: Bos taurus
Source: Gene Ontology annotations
Aspect: cellular component
Evidence codes: IBA biological aspect of ancestor; IEA electronic annotation; ISS sequence or structural similarity; TAS traceable author statement

The lipid bilayer surrounding a synaptic vesicle.

Genes annotated directly (4):
- SYNDIG1 (synapse differentiation inducing 1): is active in, IBA; IEA
- SYNGR2 (synaptogyrin 2): located in, ISS; IEA
- SYT1 (synaptotagmin 1): is active in, IBA | located in, TAS; IEA
- SYT12 (synaptotagmin 12): is active in, IEA | located in, IEA

Genes annotated directly: located in, IEA (44):
A0A3Q1LRT3, AMPH, ATP2B1, ATP6AP1, ATP6AP2, ATP6V0A1, ATP6V0C, ATP6V0E2, ATP6V1B2, ATP6V1C1, ATP6V1E1, ATP6V1F, DNM1L, F1MHU6, G3MZB6, ICA1, LAMP5, LRRK2, MCTP1, PTPRS, RAB11B, RPH3A, SCAMP5, SEMA4C, SEPTIN8,
SLC17A5, SLC17A8, SLC18A1, SLC18A3, SLC18B1, SLC30A3, SLC6A17, SLC9B2, STX1A, SV2B, SVOP, SYN2, SYNGR3, SYT2, SYT7, TPRG1L, VAMP1, VAMP2, ZNRF1

Genes annotated directly: is active in, IBA (13):
- RAB3A (RAB3A, member RAS oncogene family)
- ATP6V1G1 (ATPase H+ transporting V1 subunit G1)
- ATP6V1G3 (ATPase H+ transporting V1 subunit G3)
- SYT8 (synaptotagmin 8)
- SNCA (synuclein alpha)
- RAB5A (RAB5A, member RAS oncogene family)
- PHAF1 (phagosome assembly factor 1)
- SYPL1 (synaptophysin like 1)
- MCTP2 (multiple C2 and transmembrane domain containing 2)
- SLC32A1 (solute carrier family 32 member 1)
- CLTB (clathrin light chain B)
- CLTA (clathrin light chain A)
- BORCS5 (BLOC-1 related complex subunit 5)

Genes annotated directly: is active in, IEA (9):
ARPC2, CLCN3, CPLX3, DLG2, GPR151, PRRT1, RAB26, RAC1, SLC35D3

Genes annotated directly: is active in, IBA | located in, ISS; IEA (5):
- TMEM163 (transmembrane protein 163)
- DTNBP1 (dystrobrevin binding protein 1)
- SLC17A7 (solute carrier family 17 member 7)
- SLC17A6 (solute carrier family 17 member 6)
- SLC18A2 (solute carrier family 18 member A2)

Genes annotated directly: is active in, IBA | located in, IEA (6):
- ATP6V1G2 (ATPase H+ transporting V1 subunit G2)
- OTOF (otoferlin)
- SV2A (synaptic vesicle glycoprotein 2A)
- SV2C (synaptic vesicle glycoprotein 2C)
- SYN1 (synapsin I)
- SYP (synaptophysin)

Further genes annotated to more specific terms (1):
GAPDH

Identifier: GO:0030672
Parent terms: is a exocytic vesicle membrane; part of synaptic vesicle
Child terms with annotated genes: extrinsic component of synaptic vesicle membrane (2)
